Clonostachys rogersoniana: curated Gene Ontology annotations
Source: UniProt-GOA
Evidence codes: ISS sequence or structural similarity

gamma-glutamylcyclotransferase activity (molecular function, GO:0003839)
- verK (Gamma-glutamyl cyclotransferase verK): enables, ISS

glutathione transferase activity (molecular function, GO:0004364)
- verG (Glutathione S-transferase verG): enables, ISS
